Organism: Homo sapiens
Source: Harmonizome
curated annotations of genes with biological processes

## release of matrix enzymes from mitochondria
The process in which enzymes, such as aspartate aminotransferase, are enabled to move from the mitochondrial matrix into the cytosol, as part of the apoptotic process. (Gene Ontology, GO_0032976)
Genes: BAX

## striated muscle atrophy
A process, occurring in striated muscle, that is characterized by a decrease in protein content, fiber diameter, force production and fatigue resistance in response to different conditions such as starvation, aging and disuse. (Gene Ontology, GO_0014891)
Genes: ACTN3, CFLAR, GSN, MYOG

## aminergic neurotransmitter loading into synaptic vesicle
The directed movement of amines into, out of or within synaptic vesicles. (Gene Ontology, GO_0015842)
Genes: SLC18A1, SLC18A2

## positive regulation of melanocyte differentiation
Any process that activates or increases the frequency, rate or extent of melanocyte differentiation. (Gene Ontology, GO_0045636)
Genes: ZEB2

## ganglion mother cell fate determination
The cell fate determination process in which a cell becomes capable of differentiating autonomously into a ganglion mother cell regardless of its environment; upon determination, the cell fate cannot be reversed. (Gene Ontology, GO_0007402)
Genes: NTF4, POU6F2

## N-terminal peptidyl-serine dimethylation
The dimethylation of the N-terminal serine of proteins to form the derivative N,N-dimethylserine. (Gene Ontology, GO_0035572)
Genes: NTMT1

## retinoic acid catabolic process
The chemical reactions and pathways resulting in the breakdown of retinoic acid, one of the three components that makes up vitamin A. (Gene Ontology, GO_0034653)
Genes: CYP26A1, CYP26B1, CYP26C1, CYP2W1

## chondrocyte hypertrophy
The growth of a chondrocyte, where growth contributes to the progression of the chondrocyte over time. (Gene Ontology, GO_0003415)
Genes: SOX9

## adaptation of signaling pathway
The regulation of a signal transduction pathway in response to a stimulus upon prolonged exposure to that stimulus. (Gene Ontology, GO_0023058)
Genes: ENTREP1

## regulation of protein depolymerization
Any process that modulates the frequency, rate or extent of protein depolymerization. (Gene Ontology, GO_1901879)
Genes: MAP1A, MAP1B, MAP1S, SH3BP1, SLN, WDR1

## postsynaptic modulation of chemical synaptic transmission
Genes: TRIO

## zymogen granule exocytosis
The release of intracellular molecules contained within the zymogen granule by fusion of the granule with the plasma membrane of the oocyte, requiring calcium ions. (Gene Ontology, GO_0070625)
Genes: SDF4

## lipoprotein lipid oxidation
Genes: SAMD1

## scaRNA localization to Cajal body
Genes: CCT2, CCT4, DKC1, TCP1, WRAP53

## anastral spindle assembly
Genes: NUMA1

## negative regulation of cGMP-mediated signaling
Any process that decreases the rate, frequency or extent of cGMP-mediated signaling. cGMP-mediated signaling is a series of molecular signals in which a cell uses cyclic GMP to convert an extracellular signal into a response. (Gene Ontology, GO_0010754)
Genes: PDE10A, PDE11A, PDE2A, NHERF4, THBS1

## organic acid catabolic process
The chemical reactions and pathways resulting in the breakdown of organic acids, any acidic compound containing carbon in covalent linkage. (Gene Ontology, GO_0016054)
Genes: PON1, PON3

## hypoxanthine biosynthetic process
The chemical reactions and pathways resulting in the formation of hypoxanthine, 6-hydroxy purine, an intermediate in the degradation of adenylate. Its ribonucleoside is known as inosine and its ribonucleotide as inosinate. (Gene Ontology, GO_0046101)
Genes: ADA, HPRT1, PRPS1

## protein O-linked fucosylation
The process of transferring a fucosyl group to a serine or threonine residues in a protein acceptor molecule, to form an O-linked protein-sugar linkage. (Gene Ontology, GO_0036066)
Genes: B3GLCT, POFUT1, POFUT2, SLC35C1

## sinoatrial node cell differentiation
The process in which a relatively unspecialized cell acquires specialized features of a sinoatrial (SA) node cell. SA node cells are pacemaker cells that are found in the sinoatrial node. (Gene Ontology, GO_0060921)
Genes: ISL1, MESP1, SHOX2, TBX18, TBX3

## acetylcholine catabolic process
The chemical reactions and pathways resulting in the breakdown of acetylcholine, the acetic acid ester of the organic base choline. (Gene Ontology, GO_0006581)
Genes: ACHE, BCHE, COLQ

## positive regulation of reciprocal meiotic recombination
Any process that increases the frequency, rate or extent of recombination during meiosis. Reciprocal meiotic recombination is the cell cycle process in which double strand breaks are formed and repaired through a double Holliday junction intermediate. (Gene Ontology, GO_0010845)
Genes: PRDM7, PRDM9, RAD51AP1

## eye pigment biosynthetic process
The chemical reactions and pathways resulting in the formation of eye pigments, any general or particular coloring matter in living organisms, found or utilized in the eye. (Gene Ontology, GO_0006726)
Genes: GPR143, TYR

## N-terminal protein myristoylation
The covalent attachment of a myristoyl group to the N-terminal amino acid residue of a protein. (Gene Ontology, GO_0006499)
Genes: NMT1, NMT2, PPM1A, PPM1B

## osteoclast development
The process whose specific outcome is the progression of a osteoclast from its formation to the mature structure. Cell development does not include the steps involved in committing a cell to a specific fate. An osteoclast is a specialized phagocytic cell associated with the absorption and removal of the mineralized matrix of bone tissue. (Gene Ontology, GO_0036035)
Genes: ANXA2, ATP6AP1, FOXP1, SRC

## Ran protein signal transduction
Genes: GPSM2, KPNB1, RANGRF

## 'de novo' XMP biosynthetic process
Genes: ATIC, GART, PAICS, PFAS

## positive regulation of neuron maturation
Any process that activates or increases the frequency, rate or extent of neuron maturation. (Gene Ontology, GO_0014042)
Genes: MAP3K13

## excitatory synapse pruning
Genes: TREM2

## bile acid secretion
The regulated release of bile acid, composed of any of a group of steroid carboxylic acids occurring in bile, by a cell or a tissue. (Gene Ontology, GO_0032782)
Genes: ABCB4, SLC51A, SLC51B, NHERF1, UGT1A6


Collection: GO Biological Process Annotations 2023
